Organism: Saccharomyces cerevisiae S288C
Source: Gene Ontology annotations
Aspect: biological process
Evidence codes: IMP mutant phenotype

Genes annotated directly (1):
- SPC72 (gamma-tubulin complex subunit SPC72): involved in, IMP PMID:12970190

GO term: astral microtubule anchoring at mitotic spindle pole body
Any process in which an astral microtubule is maintained in a specific location in a cell by attachment to a mitotic spindle pole body. Microtubules attach to spindle pole bodies at the minus end.
Identifier: GO:1990734
Parent terms: is a microtubule anchoring at spindle pole body
